Gene set: Vancomycin Intermediate Staphylococcus Aureus Infection
Species: Homo sapiens
Database: Harmonizome dataset DisGeNET Gene-Disease Associations
Link: https://www.disgenet.org/browser/0/1/0/C1318881
Set type: disease
Association: gene-disease associations curated from genetic association studies
Measurement: genetic association by data aggregation from genome-wide association and other genetic association studies

Genes (16):
CHID1, CMPK1, DHX58, FKBP8, GPATCH3, MAVS, PLAAT4, RACK1, RIGI, ROBO3, SLC9A6, SUMF2, TERT, TRAF2, TRAF3, TRAF6
